# tRNA-intron endonuclease complex

Organism: Xenopus tropicalis
Source: Gene Ontology annotations
Aspect: cellular component
Evidence codes: IBA biological aspect of ancestor; IEA electronic annotation; ISS sequence or structural similarity

A protein complex that catalyzes the endonucleolytic cleavage of pre-tRNA, producing 5'-hydroxyl and 2',3'-cyclic phosphate termini, and specifically removing the intron.

Genes annotated directly (4):
- clp1 (cleavage factor polyribonucleotide kinase subunit 1): part of, ISS; IEA
- tsen2 (tRNA splicing endonuclease subunit 2): part of, IEA; IBA
- tsen34 (tRNA splicing endonuclease subunit 34): part of, IEA
- tsen54 (tRNA splicing endonuclease subunit 54): part of, IBA

Identifier: GO:0000214
Synonyms: SEN complex; tRNA splicing endonuclease complex
Parent terms: is a nuclear protein-containing complex; is a endoribonuclease complex
